# Early Awakening

Organism: Homo sapiens
Source: Harmonizome dataset DisGeNET Gene-Phenotype Associations
Set type: phenotype
Association: gene-phenotype associations curated from genetic association studies
Measurement: genetic association by data aggregation from genome-wide association and other genetic association studies

Genes (10):
GABRB3, TIMELESS, LMX1B, CLOCK, AHR, ROM1, ADORA2A, ETFA, MUC1, MEIS1

Link: https://www.disgenet.org/browser/0/1/0/C0541798
